# PHENANTHRENE

Organism: Homo sapiens
Source: DSigDB
Evidence: text mining of abstracts

Genes named with it (11):
- CYP2C8 (cytochrome P450 family 2 subfamily C member 8): PMID 23376527, 23500776, 23500776, 23845848, 19766613, 19766613
- MPO (myeloperoxidase): PMID 19882108, 22286039, 20941579, 21176862, 21598775, 24912204
- BBS9 (Bardet-Biedl syndrome 9): PMID 20422162, 20392089, 21046075, 22165027, 24738032, 21376950
- NR4A3 (nuclear receptor subfamily 4 group A member 3): PMID 21229739, 22325424, 23416268, 22035925, 24234757
- SLC7A1 (solute carrier family 7 member 1): PMID 21780607, 21296377, 23769124, 20617739, 22341400, 24581803
- AHR (aryl hydrocarbon receptor): PMID 23628509, 23921180, 23845848, 21111795, 19365803
- CYGB (cytoglobin): PMID 21362169, 24278545, 23553963, 24095812, 20333538, 24813265
- KRT6B (keratin 6B): PMID 23416268, 23731865, 22035925, 21282161, 20589742, 24447858
- CYP2B6 (cytochrome P450 family 2 subfamily B member 6): PMID 22349230, 20333538, 23904501, 20674550, 22164262, 19766613
- PAH (phenylalanine hydroxylase): PMID 21530078, 22062151, 20646737, 19882108, 19998286, 19353291
- TRAPPC9 (trafficking protein particle complex subunit 9): PMID 21501932, 22946158, 22624364, 22695981, 20804998, 24364327
